# acetyltransferase activity

Organism: Bos taurus
Source: Gene Ontology annotations
Aspect: molecular function
Evidence codes: IBA biological aspect of ancestor; IEA electronic annotation

Catalysis of the transfer of an acetyl group to an acceptor molecule.

Genes annotated directly (3):
- NAA10 (N-alpha-acetyltransferase 10, NatA catalytic subunit): contributes to, IEA | enables, IEA
- NAA15 (N-alpha-acetyltransferase 15, NatA auxiliary subunit): contributes to, IEA
- GTF2B (general transcription factor IIB): enables, IBA

Genes annotated directly: enables, IEA (21):
AANAT ASPNAT CREBBP DLAT EP300 ESCO1 GNPNAT1 KAT14 KAT2A KAT2B KAT6A KAT8 LOC112442710 NAA11 NAA20 NAA30 NAA40 NAGS NAT1 NAT10 SAT2

Further genes annotated to more specific terms (46):
- CRAT (carnitine O-acetyltransferase)
- ABHD14B (abhydrolase domain containing 14B)
- GNPAT (glyceronephosphate O-acyltransferase)
- NAT14 (N-acetyltransferase 14 (putative))
- ING4 (inhibitor of growth family member 4)
- NAT9 (N-acetyltransferase 9)
- PAFAH1B2 (platelet activating factor acetylhydrolase 1b catalytic subunit 2)
- HGSNAT (heparan-alpha-glucosaminide N-acetyltransferase)
- ACAT2 (acetyl-CoA acetyltransferase 2)
- NCOA3 (nuclear receptor coactivator 3)
- CLOCK (clock circadian regulator)
- ING3 (inhibitor of growth family member 3)
- HADHB (hydroxyacyl-CoA dehydrogenase trifunctional multienzyme complex subunit beta)
- GTF3C4 (general transcription factor IIIC subunit 4)
- MCM3AP (minichromosome maintenance complex component 3 associated protein)
- FASN (fatty acid synthase)
- ATF2 (activating transcription factor 2)
- GCAT (glycine C-acetyltransferase)
- BLOC1S1 (biogenesis of lysosomal organelles complex 1 subunit 1)
- NAA50 (N-alpha-acetyltransferase 50, NatE catalytic subunit)
- ATAT1 (alpha tubulin acetyltransferase 1)
- CASD1 (CAS1 domain containing 1)
- NAA60 (N-alpha-acetyltransferase 60, NatF catalytic subunit)
- PAFAH2 (platelet activating factor acetylhydrolase 2)
- ACAA2 (acetyl-CoA acyltransferase 2)
- KAT5 (lysine acetyltransferase 5)
- BRPF1 (bromodomain and PHD finger containing 1)
- KAT6B (lysine acetyltransferase 6B)
- LPCAT2 (lysophosphatidylcholine acyltransferase 2)
- SCP2 (sterol carrier protein 2)
- PHF10 (PHD finger protein 10)
- TAF9 (TATA-box binding protein associated factor 9)
- SAT1 (spermidine/spermine N1-acetyltransferase 1)
- PDHX (pyruvate dehydrogenase complex component X)
- MEAF6 (MYST/Esa1 associated factor 6)
- BRPF3 (bromodomain and PHD finger containing 3)
- ELP3 (elongator acetyltransferase complex subunit 3)
- ACAA1 (acetyl-CoA acyltransferase 1)
- PAFAH1B3 (platelet activating factor acetylhydrolase 1b catalytic subunit 3)
- TAF1 (TATA-box binding protein associated factor 1)
- KAT7 (lysine acetyltransferase 7)
- JADE1 (jade family PHD finger 1)
- HAT1 (histone acetyltransferase 1)
- CHAT (choline O-acetyltransferase)
- NCOA1 (nuclear receptor coactivator 1)
- ACAT1 (acetyl-CoA acetyltransferase 1)

Identifier: GO:0016407
Synonyms: acetylase activity
Parent terms: is a acyltransferase activity, transferring groups other than amino-acyl groups
Child terms with annotated genes: N-acetyltransferase activity (49); O-acetyltransferase activity (6); S-acetyltransferase activity (3); C-acetyltransferase activity (7); platelet-activating factor acetyltransferase activity (3); tRNA uridine(34) acetyltransferase activity (1)
